Gene list: GOBP_POSITIVE_REGULATION_OF_PHAGOCYTOSIS
Species: Mus musculus
Database: MSigDB 2026.2.Mm, GO biological process
Description: positive regulation of phagocytosis
Exact source: GO:0050766

Members (93):
Abca7, Abr, Ager, Ahsg, Ano6, Apoa1, Apoa2, Appl2, Arap1, Bcr, Btk, C2, C3, Calr, Camk1d, Ccl2, Ccr7, Cd209b, Cd300lf, Cd36, Cd47, Cd5l, Cfp, Clec7a, Colec10,
Colec11, Cyba, Dnm2, Dock2, F2rl1, Fcer1g, Fcgr1, Fcgr2b, Fcgr3, Fcnb, Fpr2, Gas6, Gata2, Gnas, Gpr18, Hspa8, Ifng, Ighg1, Ighg2b, Ighg2c, Ighg3, Il15, Il15ra, Il2rb, Il2rg,
Itga2, Lbp, Lman2, Lrp1, Lyar, Masp1, Masp2, Mbl1, Mbl2, Mertk, Mex3b, Mfge8, Myh9, Myo18a, Nckap1l, Nod2, Pla2g5, Plcg2, Pparg, Prkaca, Pros1, Ptk2, Ptprc, Ptprj, Ptx3,
Pycard, Rab27a, Rab31, Rap1a, Rap1gap, Rapgef1, Sftpa1, Sftpd, Sirpa, Sirpb1a, Slc11a1, Sod1, Stap1, Stat3, Tlr2, Trem2, Tub, Tulp1
